Organism: Homo sapiens
Source: Enrichr library Jensen COMPARTMENTS
Set type: proteins located in a subcellular compartment
Resource: http://compartments.jensenlab.org/

Genes (10):
- USO1 (USO1 vesicle transport factor)
- PREB (prolactin regulatory element binding)
- CSF2 (colony stimulating factor 2)
- ALG12 (ALG12 alpha-1,6-mannosyltransferase)
- ALG3 (ALG3 alpha-1,3- mannosyltransferase)
- CYTH1 (cytohesin 1)
- SCFD1 (sec1 family domain containing 1)
- MNS1 (meiosis specific nuclear structural 1)
- NSF (N-ethylmaleimide sensitive factor, vesicle fusing ATPase)
- RAB1A (RAB1A, member RAS oncogene family)

Gene list: alpha-1,6-mannosyltransferase complex
